# PI-103

Organism: Homo sapiens
Source: Harmonizome dataset DGIdb Drug Targets 2026
Set type: drug
Association: protein-drug associations by data aggregation and curation
Measurement: association by data aggregation

Genes (20):
PRKDC, HIPK2, PIK3C2B, DAPK3, PIK3C2G, PIK3R4, PIK3R6, PIK3C2A, PIM3, PIK3C3, PIK3R5, PIK3R3, PIK3R2, PIK3R1, CLK4, PIK3CA, PIK3CD, PIK3CB, MTOR, PIK3CG

Link: https://dgidb.org/results?searchType=drug&searchTerms=PI-103
